Organism: Bos taurus
Source: Gene Ontology annotations
Aspect: biological process
Evidence codes: IEA electronic annotation; ISS sequence or structural similarity

Genes annotated directly (3):
- ALDH1A3 (aldehyde dehydrogenase 1 family member A3): involved in, IEA
- CHD7 (chromodomain helicase DNA binding protein 7): involved in, IEA
- MSX1 (msh homeobox 1): involved in, ISS

Further genes annotated to more specific terms (3):
SIX1, SIX4, STRA6

GO term: nose development
The process whose specific outcome is the progression of the nose over time, from its formation to the mature structure. The nose is the specialized structure of the face that serves as the organ of the sense of smell and as part of the respiratory system. Includes the nasi externus (external nose) and cavitas nasi (nasal cavity).
Identifier: GO:0043584
Synonyms: nasus development
Parent terms: is a sensory organ development; part of respiratory system development
Child terms with annotated genes: olfactory placode formation (2); nose morphogenesis (1)
